Organism: Homo sapiens
Source: Harmonizome dataset GO Biological Process Annotations 2023
Set type: biological process
Association: gene-biological process associations from curated gene annotations
Measurement: association by literature curation

Genes (11):
AIPL1, CHM, CHML, FNTA, FNTB, PGGT1B, PLPP6, PTAR1, RABGGTA, RABGGTB, RCE1

Gene set: protein prenylation
The covalent attachment of a prenyl group to a protein; geranyl, farnesyl, or geranylgeranyl groups may be added. (Gene Ontology, GO_0018342)
Link: http://amigo.geneontology.org/amigo/term/GO_0018342
